coproporphyrinogen oxidase activity
Bos taurus, Gene Ontology annotations

Catalysis of the reaction: coproporphyrinogen III + 2 H+ + O2 = 2 CO2 + 2 H2O + protoporphyrinogen IX.

Identifier: GO:0004109
Synonyms: coprogen oxidase activity; coproporphyrinogen-III oxidase activity; coproporphyrinogenase activity
Parent terms: is a oxidoreductase activity, acting on the CH-CH group of donors, oxygen as acceptor
Aspect: molecular function
Evidence codes: IBA biological aspect of ancestor; IEA electronic annotation

Genes annotated directly (2):
- CPOX (coproporphyrinogen oxidase): enables, IEA; IBA
- RSAD1 (radical S-adenosyl methionine domain containing 1): enables, IEA
